microRNA set: GUAGGGA
Species: Mus musculus
Database: miEAA, miRBase Seed family mature

microRNAs (1):
mmu-miR-135a-2-3p
